# alpha-Linolenic acid metabolism

Organism: Drosophila melanogaster
Source: FlyEnrichr library KEGG 2019
Set type: genes taking part in a curated pathway

Genes (13):
- ACOX1 (acyl-CoA oxidase 1)
- Acox3 (Acyl-CoA oxidase 3)
- Acox57D-d (acyl-Coenzyme A oxidase at 57D distal)
- Acox57D-p (acyl-Coenzyme A oxidase at 57D proximal)
- CG14507 (uncharacterized protein)
- CG17544 (uncharacterized protein)
- CG3009 (uncharacterized protein)
- CG30503 (uncharacterized protein)
- CG4586 (uncharacterized protein)
- GIIIspla2 (Phospholipase A2 group III)
- GXIVsPLA2 (GXIVsPLA2)
- iPLA2-VIA (calcium-independent phospholipase A2 VIA)
- sPLA2 (secretory Phospholipase A2)
